microRNA set: Mkl2
Species: Mus musculus
Database: miEAA, miRTarBase mature

microRNAs (14):
- mmu-miR-669e-5p
- mmu-miR-10b-5p
- mmu-miR-706
- mmu-miR-1199-5p
- mmu-miR-10a-5p
- mmu-miR-339-5p
- mmu-miR-709
- mmu-miR-431-5p
- mmu-miR-694
- mmu-miR-3095-3p
- mmu-miR-298-5p
- mmu-miR-665-3p
- mmu-miR-876-5p
- mmu-miR-3572-3p
